# 2'-Hydroxychalcone

Organism: Homo sapiens
Source: DSigDB
Evidence: ChEMBL activity

Targets (4):
- ABCB1 (ATP binding cassette subfamily B member 1)
- CRYZ (crystallin zeta)
- EHMT2 (euchromatic histone lysine methyltransferase 2): Potency 44668.4 nM
- NFE2L2 (NFE2 like bZIP transcription factor 2): Potency 3662.6 nM
